Gene set: zic3
Species: Homo sapiens
Database: Harmonizome dataset GeneRIF Biological Term Annotations
Description: Zic family member 3. This gene encodes a member of the ZIC family of C2H2-type zinc finger proteins. This nuclear protein probably functions as a transcription factor in early stages of left-right body axis formation. Mutations in this gene cause X-linked visceral heterotaxy, which includes congenital heart disease and left-right axis defects in organs. [provided by RefSeq, Jul 2008] (NCBI Entrez Gene Database, 7547)
Set type: biological term
Association: gene-biological term associations from literature-supported statements describing functions of genes
Measurement: association by literature curation

Genes (2):
- ZIC3 (Zic family zinc finger 3)
- GLI3 (GLI family zinc finger 3)
